Organism: Caenorhabditis elegans
Source: WormEnrichr library Coexpression Predicted GO Cellular Component 2018
Set type: genes predicted for the term from their co-expression with genes already linked to it

Genes (200):
zag-1, lad-2, B0198.3, sol-1, ast-1, cwp-5, unc-58, ptl-1, tba-5, unc-49, klp-4, tbc-8, ubc-17, inpp-1, unc-77, abts-3, seb-3, C09G1.4, qui-1, kin-2, ins-1, lgc-55, tyra-2, exc-5, cmk-1,
sem-4, hif-1, dop-5, sta-1, npr-16, shw-1, tmc-1, twk-17, unc-10, cdkl-1, klu-1, mps-1, mgl-2, acr-12, npr-28, mec-7, lgc-56, ckk-1, mpz-1, odr-2, trp-2, lgc-41, lgc-58, sad-1, ceh-24,
che-3, gar-1, mec-4, dyf-6, camt-1, ceh-17, clh-2, npr-1, ptp-1, ubc-21, gpa-7, mapk-15, nhr-6, amt-3, dgk-1, sulp-1, ceh-31, unc-1, exc-7, daf-38, twk-43, bam-2, shw-3, acr-2, lin-14,
kin-29, ser-7, unc-104, ncx-5, cfi-1, lgc-57, unc-18, svh-5, zfh-2, sng-1, twk-39, dyn-1, acc-4, dyc-1, twk-35, cdk-14, unc-64, casy-1, gpa-3, npr-3, gcy-8, lron-14, npr-18, npr-4, cal-4,
lim-9, nmr-1, unc-79, lgc-30, egl-21, ser-2, acr-19, jkk-1, ncx-4, ldb-1, osm-5, trk-1, feh-1, hot-1, lgc-4, tyra-3, mec-3, unc-4, twk-29, tbc-16, npr-24, egl-3, tsp-7, mec-17, pcdr-1,
unc-31, unc-86, amt-2, gar-3, klu-2, rig-3, unc-46, daf-19, twk-7, lgc-39, lgc-38, dop-2, jnk-1, acr-15, egl-23, syg-1, unc-119, mod-1, glc-3, avr-14, ser-4, scd-2, unc-16, plx-2, lim-4,
gcy-18, egl-2, ser-3, tax-6, hlh-30, lev-10, ctbp-1, unc-73, klc-2, unc-80, pef-1, unc-17, egl-30, egl-47, unc-25, klp-13, unc-103, lgc-46, che-2, cccp-1, ida-1, cha-1, gar-2, daf-5, mgl-3,
lgc-50, pag-3, trp-1, slo-2, glc-4, cho-1, ssu-1, che-12, egl-36, glr-1, gnrr-4, gpa-2, dop-6, dop-1, K09E9.4, dat-1, unc-30, lite-1, lgc-37, vab-3, dop-3, npr-27, rab-3, aptf-1, acr-14

Gene list: dendrite (GO:0030425)
